Organism: Macaca mulatta
Source: Gene Ontology annotations
Aspect: molecular function
Evidence codes: IBA biological aspect of ancestor; IEA electronic annotation

Genes annotated directly (3):
- NUDT12 (nudix hydrolase 12): enables, IEA
- ENPP5 (ectonucleotide pyrophosphatase/phosphodiesterase family member 5): enables, IBA; IEA
- SELENOO (selenoprotein O): enables, IEA

GO term: NAD+ diphosphatase activity
Catalysis of the reaction: NAD+ + H2O = AMP + NMN.
Identifier: GO:0000210
Synonyms: NAD(+) pyrophosphatase activity; NAD+ phosphohydrolase activity; NAD+ pyrophosphatase activity
Parent terms: is a dinucleotide phosphatase activity
